Organism: Rattus norvegicus
Source: miEAA, miRWalk GO mature

microRNAs (4):
- rno-let-7d-5p
- rno-miR-92a-3p
- rno-miR-132-3p
- rno-miR-290

microRNA set: GO0007612 learning
